# alpha-beta T cell differentiation

Organism: Mus musculus
Source: Gene Ontology annotations
Aspect: biological process
Evidence codes: IEA electronic annotation; IGI genetic interaction; IMP mutant phenotype; ISO sequence orthology; ISS sequence or structural similarity

The process in which a precursor cell type acquires the specialized features of an alpha-beta T cell. An alpha-beta T cell is a T cell that expresses an alpha-beta T cell receptor complex.

Genes annotated directly (11):
- Abl1 (Abl proto-oncogene 1, non-receptor tyrosine kinase): acts upstream of or within, IGI with Abl2 (results in acquisition of features of DN4 thymocyte) PMID:18025176 | involved in, IEA
- Abl2 (ABL proto-oncogene 2, non-receptor tyrosine kinase): acts upstream of or within, IGI with Abl1 (results in acquisition of features of DN4 thymocyte) PMID:18025176 | involved in, IEA
- Anxa1 (annexin A1): involved in, IMP PMID:20139728
- Bcl11b (B cell leukemia/lymphoma 11B): acts upstream of or within, IMP (results in acquisition of features of alpha-beta T cell) PMID:12717433
- Blm (Bloom syndrome, RecQ like helicase): acts upstream of or within, IMP (occurs in thymus; results in acquisition of features of DN4 thymocyte) PMID:17210642
- Braf (B-Raf proto-oncogene, serine/threonine kinase): acts upstream of or within, IMP (results in acquisition of features of double-positive, alpha-beta thymocyte) PMID:23334952
- Lef1 (lymphoid enhancer binding factor 1): acts upstream of or within, IGI with Tcf7 (occurs in thymus) PMID:9462507
- Ptcra (pre T cell antigen receptor alpha): involved in, ISS; ISO
- Rorc (RAR-related orphan receptor gamma): acts upstream of or within, IMP (occurs in small intestine; results in acquisition of features of mature alpha-beta T cell) PMID:15247480
- Rpl22 (ribosomal protein L22): acts upstream of or within, IMP PMID:17555992
- Tcf7 (transcription factor 7, T cell specific): acts upstream of or within, IGI with Lef1 (occurs in thymus) PMID:9462507

Further genes annotated to more specific terms (82):
- Armc5 (armadillo repeat containing 5)
- Ascl2 (achaete-scute family bHLH transcription factor 2)
- Atf2 (activating transcription factor 2)
- Atp7a (ATPase, copper transporting, alpha polypeptide)
- Batf (basic leucine zipper transcription factor, ATF-like)
- Bcl2 (B cell leukemia/lymphoma 2)
- Bcl3 (B cell leukemia/lymphoma 3)
- Cd1d1 (CD1d1 antigen)
- Cracr2a (calcium release activated channel regulator 2A)
- Ctsl (cathepsin L)
- Entpd7 (ectonucleoside triphosphate diphosphohydrolase 7)
- Eomes (eomesodermin)
- Fosl2 (fos-like antigen 2)
- Foxp1 (forkhead box P1)
- Foxp3 (forkhead box P3)
- Fut7 (fucosyltransferase 7)
- Gadd45g (growth arrest and DNA-damage-inducible 45 gamma)
- Gata3 (GATA binding protein 3)
- Gpr18 (G protein-coupled receptor 18)
- Gpr183 (G protein-coupled receptor 183)
- Hmgb1 (high mobility group box 1)
- Icos (inducible T cell co-stimulator)
- Icosl (icos ligand)
- Ifitm2 (interferon induced transmembrane protein 2)
- Ifitm3 (interferon induced transmembrane protein 3)
- Ifng (interferon gamma)
- Igtp (interferon gamma induced GTPase)
- Il10 (interleukin 10)
- Il12a (interleukin 12a)
- Il12b (interleukin 12b)
- Il12rb1 (interleukin 12 receptor, beta 1)
- Il12rb2 (interleukin 12 receptor, beta 2)
- Il18r1 (interleukin 18 receptor 1)
- Il21 (interleukin 21)
- Il4 (interleukin 4)
- Il6 (interleukin 6)
- Il6ra (interleukin 6 receptor, alpha)
- Irf1 (interferon regulatory factor 1)
- Irf4 (interferon regulatory factor 4)
- Itk (IL2 inducible T cell kinase)
- Jak2 (Janus kinase 2)
- Kctd9 (potassium channel tetramerisation domain containing 9)
- Kmt2a (lysine (K)-specific methyltransferase 2A)
- Ly9 (lymphocyte antigen 9)
- Men1 (multiple endocrine neoplasia 1)
- Mtor (mechanistic target of rapamycin kinase)
- Myb (Myb proto-oncogene, transcription factor)
- Ncor1 (nuclear receptor co-repressor 1)
- Nfkbiz (nuclear factor of kappa light polypeptide gene enhancer in B cells inhibitor, zeta)
- Nkx2-3 (NK2 homeobox 3)
- Otud5 (OTU domain containing 5)
- Pax1 (paired box 1)
- Pdp2 (pyruvate dehydrogenase phosphatase catalytic subunit 2)
- Pik3r1 (phosphoinositide-3-kinase regulatory subunit 1)
- Pla2g2d (phospholipase A2, group IID)
- Psap (prosaposin)
- Psmb11 (proteasome (prosome, macropain) subunit, beta type, 11)
- Ptger4 (prostaglandin E receptor 4 (subtype EP4))
- Rc3h1 (RING CCCH (C3H) domains 1)
- Rc3h2 (ring finger and CCCH-type zinc finger domains 2)
- Relb (Relb proto-oncogene, NFKB subunit)
- Rhoa (ras homolog family member A)
- Rora (RAR-related orphan receptor alpha)
- Rsad2 (radical S-adenosyl methionine domain containing 2)
- Satb1 (special AT-rich sequence binding protein 1)
- Sema4a (sema domain, immunoglobulin domain (Ig), transmembrane domain (TM) and short cytoplasmic domain, (semaphorin) 4A)
- Slamf6 (SLAM family member 6)
- Spn (sialophorin)
- Stat3 (signal transducer and activator of transcription 3)
- Stat4 (signal transducer and activator of transcription 4)
- Stat6 (signal transducer and activator of transcription 6)
- Syk (spleen tyrosine kinase)
- Tbk1 (TANK-binding kinase 1)
- Tbx21 (T-box 21)
- Tgfb1 (transforming growth factor, beta 1)
- Tmem98 (transmembrane protein 98)
- Tnfsf8 (tumor necrosis factor (ligand) superfamily, member 8)
- Tox (thymocyte selection-associated high mobility group box)
- Traj18 (T cell receptor alpha joining 18)
- Txk (TXK tyrosine kinase)
- Zap70 (zeta-chain (TCR) associated protein kinase)
- Zbtb7b (zinc finger and BTB domain containing 7B)

Identifier: GO:0046632
Synonyms: alpha-beta T lymphocyte differentiation; alpha-beta T-cell differentiation; alpha-beta T-lymphocyte differentiation
Parent terms: is a T cell differentiation; is a alpha-beta T cell activation
Child terms with annotated genes: NK T cell differentiation (10); alpha-beta intraepithelial T cell differentiation (1); alpha-beta T cell lineage commitment (20); beta selection (3); CD4-positive, alpha-beta T cell differentiation (65); CD8-positive, alpha-beta T cell differentiation (12)
